Gene list: regulation of T-helper 1 cell differentiation
Species: Homo sapiens
Database: Harmonizome dataset GO Biological Process Annotations 2023
Description: Any process that modulates the frequency, rate or extent of T-helper 1 cell differentiation. (Gene Ontology, GO_0045625)
Link: http://amigo.geneontology.org/amigo/term/GO_0045625
Set type: biological process
Association: gene-biological process associations from curated gene annotations
Measurement: association by literature curation

Genes (7):
TNFSF4, CD80, CCL19, JAK3, MYDGF, SOCS5, ANXA1
